Organism: Homo sapiens
Source: DSigDB
Evidence: PubChem bioassay activity

Targets (1):
- AR (androgen receptor): AR Potency (uM) 9.68854 uM; Potency 12.2998 uM; Ratio Potency (uM) 13.8006 uM; AR Potency (uM) 16.4792 uM

Compound: VINCLOZOLIN
